Organism: Homo sapiens
Source: Enrichr library Rummagene signatures
Set type: gene sets mined from supplementary tables of open-access papers
Resource: https://rummagene.com/

Labelled down (106):
- F2RL1 (F2R like trypsin receptor 1)
- GFUS (GDP-L-fucose synthase)
- GULP1 (GULP PTB domain containing engulfment adaptor 1)
- HES6 (hes family bHLH transcription factor 6)
- IL17RE (interleukin 17 receptor E)
- IL27RA (interleukin 27 receptor subunit alpha)
- JUN (Jun proto-oncogene, AP-1 transcription factor subunit)
- KLF4 (KLF transcription factor 4)
- KLF6 (KLF transcription factor 6)
- LGR4 (leucine rich repeat containing G protein-coupled receptor 4)
- LMO4 (LIM domain only 4)
- LTF (lactotransferrin)
- LYN (LYN proto-oncogene, Src family tyrosine kinase)
- MARVELD3 (MARVEL domain containing 3)
- MCCC1 (methylcrotonyl-CoA carboxylase subunit 1)
- MET (MET proto-oncogene, receptor tyrosine kinase)
- MICA (MHC class I polypeptide-related sequence A)
- MICALL1 (MICAL like 1)
- MICB (MHC class I polypeptide-related sequence B)
- MMP14 (matrix metallopeptidase 14)
- MOCOS (molybdenum cofactor sulfurase)
- MUC1 (mucin 1, cell surface associated)
- MYBBP1A (MYB binding protein 1a)
- NEDD4 (NEDD4 E3 ubiquitin protein ligase)
- NEDD4L (NEDD4 like E3 ubiquitin protein ligase)
- NET1 (neuroepithelial cell transforming 1)
- NFATC1 (nuclear factor of activated T cells 1)
- NFKB2 (nuclear factor kappa B subunit 2)
- NGEF (neuronal guanine nucleotide exchange factor)
- NME1-NME2 (NME1-NME2 readthrough)
- NME2 (NME/NM23 nucleoside diphosphate kinase 2)
- NME2P1 (NME2 pseudogene 1)
- NOSTRIN (nitric oxide synthase trafficking)
- NRG4 (neuregulin 4)
- OCLN (occludin)
- ODAM (odontogenic, ameloblast associated)
- OTUD7B (OTU deubiquitinase 7B)
- OTX1 (orthodenticle homeobox 1)
- PALM3 (paralemmin 3)
- PAQR7 (progestin and adipoQ receptor family member 7)
- PBLD (phenazine biosynthesis like protein domain containing)
- PLA2G10 (phospholipase A2 group X)
- PLA2G1B (phospholipase A2 group IB)
- POLD1 (DNA polymerase delta 1, catalytic subunit)
- POLD4 (DNA polymerase delta 4, accessory subunit)
- PPARD (peroxisome proliferator activated receptor delta)
- PRKCSH (PRKCSH beta subunit of glucosidase II)
- PROX1 (prospero homeobox 1)
- PSMB10 (proteasome 20S subunit beta 10)
- PTPRH (protein tyrosine phosphatase receptor type H)
- PYGL (glycogen phosphorylase L)
- RAB27B (RAB27B, member RAS oncogene family)
- RAF1 (Raf-1 proto-oncogene, serine/threonine kinase)
- RASEF (RAS and EF-hand domain containing)
- RBPJ (recombination signal binding protein for immunoglobulin kappa J region)
- REEP6 (receptor accessory protein 6)
- RHOU (ras homolog family member U)
- SAMHD1 (SAM and HD domain containing deoxynucleoside triphosphate triphosphohydrolase 1)
- SERPINB1 (serpin family B member 1)
- SHANK2 (SH3 and multiple ankyrin repeat domains 2)
- SKA3 (spindle and kinetochore associated complex subunit 3)
- SLC22A23 (solute carrier family 22 member 23)
- SLC25A37 (solute carrier family 25 member 37)
- SLC26A9 (solute carrier family 26 member 9)
- SLC9A1 (solute carrier family 9 member A1)
- SMAD1 (SMAD family member 1)
- SMAD6 (SMAD family member 6)
- SMAGP (small cell adhesion glycoprotein)
- SMARCD1 (SWI/SNF related BAF chromatin remodeling complex subunit D1)
- SMARCD2 (SWI/SNF related BAF chromatin remodeling complex subunit D2)
- SMO (smoothened, frizzled class receptor)
- SMPDL3B (sphingomyelin phosphodiesterase acid like 3B)
- SNX33 (sorting nexin 33)
- SP100 (SP100 nuclear body protein)
- SP110 (SP110 nuclear body protein)
- SPATA13 (spermatogenesis associated 13)
- SPTBN5 (spectrin beta, non-erythrocytic 5)
- SULT1A1 (sulfotransferase family 1A member 1)
- SULT1A2 (sulfotransferase family 1A member 2)
- SULT1A3 (sulfotransferase family 1A member 3)
- SULT1A4 (sulfotransferase family 1A member 4)
- TANC1 (tetratricopeptide repeat, ankyrin repeat and coiled-coil containing 1)
- TARBP2 (TARBP2 subunit of RISC loading complex)
- TC2N (tandem C2 domains, nuclear)
- TCF3 (transcription factor 3)
- TCIRG1 (T cell immune regulator 1, ATPase H+ transporting V0 subunit a3)
- TK1 (thymidine kinase 1)
- TLR3 (toll like receptor 3)
- TMEM102 (transmembrane protein 102)
- TNFRSF10A (TNF receptor superfamily member 10a)
- TNFRSF10B (TNF receptor superfamily member 10b)
- TNFRSF10C (TNF receptor superfamily member 10c)
- TNFRSF10D (TNF receptor superfamily member 10d)
- TP53I11 (tumor protein p53 inducible protein 11)
- TRAF4 (TNF receptor associated factor 4)
- TRAF7 (TNF receptor associated factor 7)
- TRIM31 (tripartite motif containing 31)
- TRPM4 (transient receptor potential cation channel subfamily M member 4)
- TSKU (tsukushi, small leucine rich proteoglycan)
- USP54 (ubiquitin specific peptidase 54)
- VTN (vitronectin)
- YAP1 (Yes1 associated transcriptional regulator)
- ZFHX3 (zinc finger homeobox 3)
- ZFP36L1 (ZFP36 like 1 zinc finger CCCH-type)
- ZMIZ2 (zinc finger MIZ-type containing 2)
- ZYX (zyxin)

Gene list: PMC6547541-13059 2019 1713 MOESM2 ESM.xlsx-Eig DN-Unnamed 41
Study: PMC6547541
